Organism: Mus musculus
Source: miEAA, miRPathDB GO Biological process mature

microRNAs (7):
- mmu-miR-125b-2-3p
- mmu-miR-148a-3p
- mmu-miR-148b-3p
- mmu-miR-152-3p
- mmu-miR-1960
- mmu-miR-201-5p
- mmu-miR-2861

microRNA set: osteoblast differentiation
